Organism: Xenopus tropicalis
Source: Alliance of Genome Resources disease annotations
Evidence codes: IEA electronic annotation

Associated genes (1):
- stim1 (stromal interaction molecule 1): implicated via orthology, IEA based on STIM1 (Hsa), Stim1 (Mmu)

Disease: tubular aggregate myopathy 1
A myopathy that is characterized by the presence of tubular aggregates in myofibrils and has material basis in heterozygous mutation in the STIM1 gene on chromosome 11p15.
Identifier: DOID:0080089
Synonyms: autosomal dominant myotubular myopathy; TAM1
Parent terms: is a autosomal dominant disease; is a Tubular Aggregate Myopathies
